Organism: Homo sapiens
Source: Enrichr library Cancer Cell Line Encyclopedia
Set type: genes highly expressed in a cancer cell line relative to other lines
Resource: https://portals.broadinstitute.org/ccle/home

Genes (91):
- AAR2 (AAR2 splicing factor)
- AFAP1L2 (actin filament associated protein 1 like 2)
- AK8 (adenylate kinase 8)
- ALDH1L1 (aldehyde dehydrogenase 1 family member L1)
- ATN1 (atrophin 1)
- ATP1A4 (ATPase Na+/K+ transporting subunit alpha 4)
- BCAM (basal cell adhesion molecule (Lutheran blood group))
- CASQ2 (calsequestrin 2)
- CFAP184 (cilia and flagella associated protein 184)
- CIMAP1C (ciliary microtubule associated protein 1C)
- CLDN9 (claudin 9)
- CLEC7A (C-type lectin domain containing 7A)
- CLTRN (collectrin, amino acid transport regulator)
- COL17A1 (collagen type XVII alpha 1 chain)
- CST2 (cystatin SA)
- CYP1A1 (cytochrome P450 family 1 subfamily A member 1)
- CYP3A7 (cytochrome P450 family 3 subfamily A member 7)
- DHRS12 (dehydrogenase/reductase 12)
- DNAH5 (dynein axonemal heavy chain 5)
- DTNB (dystrobrevin beta)
- DYNLRB2 (dynein light chain roadblock-type 2)
- EDARADD (EDAR associated via death domain)
- EVI5L (ecotropic viral integration site 5 like)
- EYA2 (EYA transcriptional coactivator and phosphatase 2)
- FAM181B (family with sequence similarity 181 member B)
- FAT2 (FAT atypical cadherin 2)
- FBXL14 (F-box and leucine rich repeat protein 14)
- FOXJ2 (forkhead box J2)
- GABARAPL1 (GABA type A receptor associated protein like 1)
- GJB6 (gap junction protein beta 6)
- GORASP2 (golgi reassembly stacking protein 2)
- HIC1 (HIC ZBTB transcriptional repressor 1)
- HSF1 (heat shock transcription factor 1)
- IFT70B (intraflagellar transport 70B)
- IVL (involucrin)
- KANK4 (KN motif and ankyrin repeat domains 4)
- KCNJ15 (potassium inwardly rectifying channel subfamily J member 15)
- KLC3 (kinesin light chain 3)
- KLK9 (kallikrein related peptidase 9)
- KRT13 (keratin 13)
- LARGE2 (LARGE xylosyl- and glucuronyltransferase 2)
- LINC00113 (long independently transcribed non-coding RNA 113)
- LOC100127974
- LOC100289495 (uncharacterized LOC100289495)
- LOC100505783
- LOC100505826
- LOC100506119
- LOC100507466
- LOC148709
- LOC285943
- LOC338817
- LOC440173
- LPCAT3 (lysophosphatidylcholine acyltransferase 3)
- MMP10 (matrix metallopeptidase 10)
- MMP12 (matrix metallopeptidase 12)
- MMP13 (matrix metallopeptidase 13)
- MROH8 (maestro heat like repeat family member 8)
- MTUS2 (microtubule associated scaffold protein 2)
- MYL7 (myosin light chain 7)
- N4BP1 (NEDD4 binding protein 1)
- NDE1 (nudE neurodevelopment protein 1)
- NT5DC4 (5'-nucleotidase domain containing 4)
- OSER1 (oxidative stress responsive serine rich 1)
- PEX11G (peroxisomal biogenesis factor 11 gamma)
- PIGT (phosphatidylinositol glycan anchor biosynthesis class T)
- PPP1R3D (protein phosphatase 1 regulatory subunit 3D)
- PPP2R2B (protein phosphatase 2 regulatory subunit Bbeta)
- PRB1 (proline rich protein BstNI subfamily 1)
- PSG5 (pregnancy specific beta-1-glycoprotein 5)
- PSKH1 (protein serine kinase H1)
- PTGS1 (prostaglandin-endoperoxide synthase 1)
- RAE1 (ribonucleic acid export 1)
- RNASE7 (ribonuclease A family member 7)
- SH3GL1 (SH3 domain containing GRB2 like 1, endophilin A2)
- SLC31A2 (solute carrier family 31 member 2)
- SNCG (synuclein gamma)
- SPSB3 (splA/ryanodine receptor domain and SOCS box containing 3)
- SRC (SRC proto-oncogene, non-receptor tyrosine kinase)
- SYNDIG1 (synapse differentiation inducing 1)
- TBC1D13 (TBC1 domain family member 13)
- TGM1 (transglutaminase 1)
- TGM5 (transglutaminase 5)
- TINCR (TINCR ubiquitin domain containing)
- TNNT3 (troponin T3, fast skeletal type)
- TPRA1 (transmembrane protein adipocyte associated 1)
- TRIM29 (tripartite motif containing 29)
- USP5 (ubiquitin specific peptidase 5)
- VIT (vitrin)
- WFDC11 (WAP four-disulfide core domain 11)
- ZER1 (zyg-11 related cell cycle regulator)
- ZNF385A (zinc finger protein 385A)

Gene list: NUGC2 STOMACH
